# Malabsorption, CTCAE

Organism: Homo sapiens
Source: DisGeNET, all sources
Class: Finding

Score 0.1 to 0.3 (175):
AGA AK2 APC FAS ATP7A B2M BMPR1A BTK C4A CAV1 CD79A CD79B CFTR CCR1 CCR6 CCN2 CTNNB1 CYBA CYBB CYP27A1 CD55 DKC1 DMP1 DNMT3B TYMP
ELN ERCC2 F5 FLNA CBLIF GLA MSH6 GTF2I HBB HELLS HLA-B HLA-DRB1 HPGD IGHM IGLL1 IL10 IL12A IRF5 JAK2 KRAS LIG4 LIMK1 EPCAM MEFV CIITA
MLH1 MPI MSH2 MT-CO1 MT-CO2 MT-CO3 MT-ND1 MT-ND4 MT-ND5 MT-ND6 MTTP MT-TE MT-TF MT-TH MT-TK MT-TL1 MT-TQ MT-TS1 MT-TS2 MT-TW MYD88 NCF2 NCF4 OCRL PARN
PCSK1 ENPP1 PEX1 PEX6 PEX10 PEX12 PEX13 PEX14 ABCB4 PIK3CA PIK3R1 PMS1 PMS2 POLG PEX19 PEX2 PEX5 RFC2 RFX5 RFXAP RMRP RPS20 SAA1 SI SLC2A2
SLC5A1 SLCO2A1 AKR1D1 SRP54 STAT4 STX1A TCF3 TERC TERT TGFB1 TGFBR2 TLR4 KDM6A CLIP2 WFS1 XRCC4 KMT2D KLRC4 PEX3 RFXANK PEX11B BAZ1B RECQL4 PEX16 ADAMTS3
GTF2IRD1 LPIN2 ZBTB24 HYOU1 SRCAP SPINK5 CLCA4 FAN1 PMPCA VPS13A TINF2 TBL2 MLH3 BLNK SH3KBP1 NEUROG3 FOXP3 SBDS DCTN4 RTEL1 ERAP1 NSUN2 WRAP53 SLC29A3 NOP10
SLC39A4 NHP2 PEX26 LRRC8A TRMT5 SEMA4A CYBC1 EFL1 FAT4 USB1 CTC1 HSD3B7 CDCA7 SLC46A1 DNAJC21 CCBE1 IL23R ARX UBR1 RFX6 UBAC2 SLC6A19 CISD2 NCF1 IL12A-AS1

UMLS: C1963165
